microtubule bundle formation
Nakaseomyces glabratus CBS 138, Gene Ontology annotations

A process that results in a parallel arrangement of microtubules.

Identifier: GO:0001578
Synonyms: microtubule bundling
Parent terms: is a microtubule cytoskeleton organization
Aspect: biological process
Evidence codes: IEA electronic annotation

Genes annotated directly (1):
- KAR3 (Kar3p): acts upstream of or within, IEA
